Structure: vertebral pre-cartilage condensation
Species: Mus musculus
Database: Alliance of Genome Resources curated wild-type expression
Identifier: EMAPA:32671
Parent terms: is a pre-cartilage condensation; part of axial skeleton
Child terms with annotated genes: cervical vertebral pre-cartilage condensation (2); lumbar vertebral pre-cartilage condensation (1); sacral vertebral pre-cartilage condensation (9); tail vertebral pre-cartilage condensation (16)
Aspect: anatomical structure

Genes expressed here (97):
- Chrdl1 (chordin-like 1): (TS20, RNA in situ) PMID:11401399
- En1 (engrailed 1): (TS20, RNA in situ) PMID:2907320
- Col5a1 (collagen, type V, alpha 1): (TS20, RNA in situ) PMID:17024418
- Hoxb6 (homeobox B6): (TS20, RNA in situ) PMID:14960495; (TS20, RNA in situ) PMID:7828847
- Snai1 (snail family zinc finger 1): (TS20, RNA in situ) PMID:1483390
- Wnt5b (WNT family member 5B): (TS19, RNA in situ) PMID:18364260
- Smad5 (SMAD family member 5): (TS15, RNA in situ) PMID:9076683
- Plagl1 (pleiomorphic adenoma gene-like 1): (TS19, RNA in situ) PMID:14745959
- Pbx2 (pre B cell leukemia homeobox 2): (TS21, immunohistochemistry) PMID:18691704
- Id1 (inhibitor of DNA binding 1, HLH protein): (TS18, RNA in situ) PMID:8405673
- Adamts9 (ADAM metallopeptidase with thrombospondin type 1 motif 9): (TS19, RNA in situ) PMID:15939373
- Bmp7 (bone morphogenetic protein 7): (TS20, RNA in situ) PMID:7605753; (TS22, RNA in situ) PMID:7605753
- Bmp2 (bone morphogenetic protein 2): (TS20, RNA in situ) PMID:2481605; (TS22, RNA in situ) PMID:7605753
- Bgn (biglycan): (TS19, RNA in situ) PMID:12799472
- Hoxa2 (homeobox A2): (TS20, RNA in situ) PMID:1352886
- Pax1 (paired box 1): (TS20, RNA in situ) PMID:2453291
- Drd2 (dopamine receptor D2): (TS17, RNA in situ) PMID:8601467
- Tgfbi (transforming growth factor, beta induced): (TS19, RNA in situ) PMID:10913330; (TS21, RNA in situ) PMID:10913330; 1 more
- Pbx1 (pre B cell leukemia homeobox 1): (TS21, immunohistochemistry) PMID:18691704; (TS20, immunohistochemistry) PMID:18691704; 1 more
- Sp7 (Sp7 transcription factor 7): (TS22, RNA in situ) PMID:18927155
- Fam20c (FAM20C, golgi associated secretory pathway kinase): (TS23, RNA in situ) PMID:17924334
- Wbp11 (WW domain binding protein 11): (TS15, immunohistochemistry) PMID:33276377
- Hoxd10 (homeobox D10): (TS20, RNA in situ) PMID:2569969; (TS20, RNA in situ) PMID:2569970; 1 more
- Klf4 (Kruppel-like transcription factor 4 (gut)): (TS19, RNA in situ) PMID:12845703
- Myc (Myc proto-oncogene, bHLH transcription factor): (TS20, RNA in situ) PMID:2911736
- Dhrs3 (dehydrogenase/reductase 3): (TS20, RNA in situ) PMID:9853961
- Sdc2 (syndecan 2): (TS20, immunohistochemistry) PMID:8187643
- Sox9 (SRY (sex determining region Y)-box 9): (TS21, immunohistochemistry) PMID:9119111; (TS19, RNA in situ) PMID:9119111; 1 more
- Frs2 (fibroblast growth factor receptor substrate 2): (TS19, RNA in situ) PMID:15094036
- Meis3 (Meis homeobox 3): (TS20, immunohistochemistry) PMID:18691704
- Pcsk6 (proprotein convertase subtilisin/kexin type 6): (TS20, RNA in situ) PMID:9291583; (TS17, RNA in situ) PMID:9291583
- Hoxb7 (homeobox B7): (TS20, RNA in situ) PMID:8096483
- Gal (galanin and GMAP prepropeptide): (TS20, immunohistochemistry) PMID:19263439; (TS21, immunohistochemistry) PMID:19263439; 2 more
- Rarg (retinoic acid receptor, gamma): (TS20, RNA in situ) PMID:2161730
- Col2a1 (collagen, type II, alpha 1): (TS20, RNA in situ) PMID:9426396; (TS19, RNA in situ) PMID:9119111; 1 more
- Esr1 (estrogen receptor 1 (alpha)): (TS20, RNA in situ) PMID:10330493
- Foxd2 (forkhead box D2): (TS20, RNA in situ) PMID:9510020
- Fgfr3 (fibroblast growth factor receptor 3): (TS20, RNA in situ) PMID:8432397; (TS22, RNA in situ) PMID:8432397
- Brwd1 (bromodomain and WD repeat domain containing 1): (TS20, immunohistochemistry) PMID:12889071
- Ror2 (receptor tyrosine kinase-like orphan receptor 2): (TS20, knock-in reporter) PMID:10700181
- Tgfb3 (transforming growth factor, beta 3): (TS20, RNA in situ) PMID:2015789
- Runx1 (runt related transcription factor 1): (TS22, knock-in reporter) PMID:12811823
- Comp (cartilage oligomeric matrix protein): (TS24, immunohistochemistry) PMID:11052496
- P3h1 (prolyl 3-hydroxylase 1): (TS20, RNA in situ) PMID:18798549
- Fadd (Fas associated via death domain): (TS19, RNA in situ) PMID:9506948
- Twist2 (twist basic helix-loop-helix transcription factor 2): (TS21, RNA in situ) PMID:7589808
- Ets1 (Ets proto-oncogene 1, transcription factor): (TS21, RNA in situ) PMID:7689222
- Mki67 (antigen identified by monoclonal antibody Ki 67): (TS21, immunohistochemistry) PMID:28766996; (TS20, immunohistochemistry) PMID:24788519
- Gata6 (GATA binding protein 6): (TS20, immunohistochemistry) PMID:14516673
- Pthlh (parathyroid hormone-like peptide): (TS19, RNA in situ) PMID:8840192; (TS20, RNA in situ) PMID:8840192
- Lpar1 (lysophosphatidic acid receptor 1): (TS17, RNA in situ) PMID:20458606
- Eya1 (EYA transcriptional coactivator and phosphatase 1): (TS19, RNA in situ) PMID:9006082
- Fam124b (family with sequence similarity 124, member B): (TS20, immunohistochemistry) PMID:23285124
- Foxf1 (forkhead box F1): (TS21, RNA in situ) PMID:26294094; (TS20, RNA in situ) PMID:26294094
- Casp3 (caspase 3): (TS20, immunohistochemistry) PMID:18691704; (TS19, immunohistochemistry) PMID:18691704
- Cbs (cystathionine beta-synthase): (TS21, RNA in situ) PMID:12588964
- Hoxa5 (homeobox A5): (TS20, RNA in situ) PMID:10030592
- Cyp26b1 (cytochrome P450, family 26, subfamily b, polypeptide 1): (TS20, RNA in situ) PMID:11744378; (TS22, RNA in situ) PMID:11744378; 1 more
- Scx (scleraxis scleraxis bHLH transcription factor): (TS19, RNA in situ) PMID:14568104
- Hoxb3 (homeobox B3): (TS20, RNA in situ) PMID:14960495; (TS20, RNA in situ) PMID:1582411
- Mecom (MDS1 and EVI1 complex locus): (TS15, knock-in reporter) PMID:34407416; (TS19, knock-in reporter) PMID:34407416
- Sema3c (sema domain, immunoglobulin domain (Ig), short basic domain, secreted, (semaphorin) 3C): (TS20, RNA in situ) PMID:7748561; (TS19, RNA in situ) PMID:8812066; 1 more
- Hoxc8 (homeobox C8): (TS20, RNA in situ) PMID:14960495; (TS20, RNA in situ) PMID:1971213; 2 more
- Hoxb5 (homeobox B5): (TS20, immunohistochemistry) PMID:7828847; (TS20, RNA in situ) PMID:7828847
- Col9a1 (collagen, type IX, alpha 1): (TS20, RNA in situ) PMID:9426396
- Scara5 (scavenger receptor class A, member 5): (TS21, RNA in situ) PMID:16245330; (TS20, RNA in situ) PMID:16245330
- Hoxd9 (homeobox D9): (TS20, RNA in situ) PMID:2569970; (TS20, RNA in situ) PMID:2569969; 1 more
- Sdc1 (syndecan 1): (TS20, immunohistochemistry) PMID:7867507
- Rwdd2b (RWD domain containing 2B): (TS15, RNA in situ) PMID:10729227
- Map2k7 (mitogen-activated protein kinase kinase 7): (TS17, RNA in situ) PMID:9405446
- Ccn2 (cellular communication network factor 2): (TS20, RNA in situ) PMID:15305294
- Hoxc11 (homeobox C11): (TS19, RNA in situ) PMID:9510030; (TS17, RNA in situ) PMID:9510030; 1 more
- Zfp2 (zinc finger protein 2): (TS20, RNA in situ) PMID:3409867
- Sned1 (sushi, nidogen and EGF-like domains 1): (TS21, knock-in reporter) PMID:33012048
- Hoxa4 (homeobox A4): (TS20, RNA in situ) PMID:2569969
- Boc (BOC cell adhesion associated, oncogene regulated): (TS20, RNA in situ) PMID:11891987; (TS23, RNA in situ) PMID:11891987; 1 more
- Hoxb9 (homeobox B9): (TS20, RNA in situ) PMID:9013929
- Hoxc5 (homeobox C5): (TS20, RNA in situ) PMID:14960495
- Drd3 (dopamine receptor D3): (TS17, RNA in situ) PMID:8601467
- Meis2 (Meis homeobox 2): (TS20, immunohistochemistry) PMID:18691704
- Twist1 (twist basic helix-loop-helix transcription factor 1): (TS19, RNA in situ) PMID:8573722
- Hoxa3 (homeobox A3): (TS20, RNA in situ) PMID:2904354
- Smad2 (SMAD family member 2): (TS20, immunohistochemistry) PMID:12799085
- Ptp4a1 (protein tyrosine phosphatase 4a1): (TS21, RNA in situ) PMID:10194868
- Sema5a (sema domain, seven thrombospondin repeats (type 1 and type 1-like), transmembrane domain (TM) and short cytoplasmic domain, (semaphorin) 5A): (TS19, RNA in situ) PMID:8812066
- Hoxd3 (homeobox D3): (TS20, RNA in situ) PMID:7710686
- Erg (ETS transcription factor): (TS20, immunohistochemistry) PMID:21060730
- Sema3a (sema domain, immunoglobulin domain (Ig), short basic domain, secreted, (semaphorin) 3A): (TS19, RNA in situ) PMID:7748561; (TS19, RNA in situ) PMID:8812066
- Col3a1 (collagen, type III, alpha 1): (TS20, RNA in situ) PMID:8785585
- Pmp22 (peripheral myelin protein 22): (TS22, RNA in situ) PMID:8847735
- Meis1 (Meis homeobox 1): (TS20, immunohistochemistry) PMID:18691704
- Enpp2 (ectonucleotide pyrophosphatase/phosphodiesterase 2): (TS17, RNA in situ) PMID:20458606
- Hoxc6 (homeobox C6): (TS20, RNA in situ) PMID:14960495
- Gli1 (GLI-Kruppel family member GLI1): (TS22, RNA in situ) PMID:9486541
- Hoxb8 (homeobox B8): (TS19, knock-in reporter) PMID:11959827
- Gdf5 (growth differentiation factor 5): (TS22, RNA in situ) PMID:14613311; (TS20, RNA in situ) PMID:14613311
- H1f10 (H1.10 linker histone): (TS21, immunohistochemistry) PMID:28766996

Further genes annotated to more specific terms (14):
- Dpt (dermatopontin)
- Fgfr2 (fibroblast growth factor receptor 2)
- Foxc1 (forkhead box C1)
- Foxc2 (forkhead box C2)
- Foxl1 (forkhead box L1)
- Hoxc10 (homeobox C10)
- Hoxc9 (homeobox C9)
- Hoxd4 (homeobox D4)
- Hoxd8 (homeobox D8)
- Lef1 (lymphoid enhancer binding factor 1)
- Lrrtm1 (leucine rich repeat transmembrane neuronal 1)
- Ndnf (neuron-derived neurotrophic factor)
- Nsg2 (neuron specific gene family member 2)
- Stc1 (stanniocalcin 1)
